abnormal olfactory discrimination memory
Mus musculus, Mouse Genome Informatics, Mammalian Phenotype annotations of single-gene genotypes

anomaly in the ability to exhibit a differential response to olfactory stimuli that is achieved by the reinforcement of the desired response for each particular olfactory stimulus

Identifier: MP:0001460
Synonyms: olfactory discrimination memory abnormalities
Parent terms: is a abnormal discrimination learning
Child terms with annotated genes: abnormal habituation to a novel odor (3)

Genes whose perturbation gives this phenotype (5):
- Oxt (oxytocin): Oxt<tm1Zuk>/Oxt<tm1Zuk> PMID:10888874
- Man2b1 (mannosidase 2, alpha B1): Man2b1<tm1Psa>/Man2b1<tm1Psa> PMID:16014715
- Nrep (neuronal regeneration related protein): Nrep<tm1Wcw>/Nrep<tm1Wcw> PMID:18616608
- Neurl1a (neuralized E3 ubiquitin protein ligase 1A): Neurl1a<tm1Ynj>/Neurl1a<tm1Ynj> PMID:11481456
- Pah (phenylalanine hydroxylase): Pah<enu2>/Pah<enu2> PMID:10407053

Further genes annotated to more specific terms (3):
- Scn1a (sodium channel, voltage-gated, type I, alpha)
- Arhgap32 (Rho GTPase activating protein 32)
- Shank3 (SH3 and multiple ankyrin repeat domains 3)
